microRNA set: Dynll1
Species: Mus musculus
Database: miEAA, miRTarBase mature

microRNAs (15):
mmu-miR-1195, mmu-miR-1199-5p, mmu-miR-139-5p, mmu-miR-298-5p, mmu-miR-3082-5p, mmu-miR-3089-5p, mmu-miR-3099-3p, mmu-miR-363-5p, mmu-miR-5135, mmu-miR-665-3p, mmu-miR-706, mmu-miR-709, mmu-miR-759, mmu-miR-804, mmu-miR-876-5p
